# single-organism carbohydrate metabolic process

Organism: Homo sapiens
Source: Harmonizome dataset GO Biological Process Annotations 2015
Set type: biological process

The chemical reactions and pathways involving carbohydrates, occurring within a single organism. (Gene Ontology, GO_0044723)

Genes (574):
RXYLT1 MECP2 INPP5E NANS PGAM4 ST8SIA3 G6PC3 PIGV SEC23A IMPA1 MGAT4B UGT1A9 PPP1CB ALG1L1P B3GALNT1 GANAB PREB B3GNT1 MAN1C1 UGT1A1 MUC16 MAN1A1 FUT3 B3GNT2 DLAT
PPP1CA GALNTL6 SIRT5 PDK2 ANGPTL3 DOLPP1 NPL EXT2 MDH2 RPE B3GALT1 PHKG2 MVD FPGT FKTN ST6GALNAC1 FABP5 UGT3A1 RBP4 ST3GAL2 GALNT12 MUC21 FUT5 HKDC1 GALM
GPD2 GDPD4 FUT7 COQ2 PGM5 CLN5 ADAMTSL4 MGAT2 ALDH5A1 PPP1R3A FUCA1 HEXB GALNT13 G6PC1 ST6GALNAC2 GALNT11 GSTO2 GALNT18 GLB1 PRKACB PPARD RBKS ALG5 GALNT10 B4GALT6
SLC35A2 UAP1 SYNJ1 ADRB1 CHST9 ST8SIA5 CRPPA PGAM2 GCLC GALT PFKFB1 MDH1 LEP ARF4 GM2A MGAT3 PYGM GCNT7 UGT8 DPM2 EDEM2 STK40 ADAMTSL1 PER2 MTMR7
PARP4 POMT2 TMEM115 ENTPD5 AKT2 ALG11 PGM1 POFUT1 PFKFB4 ST8SIA6 DPY19L4 OAS2 STT3A ST3GAL5 HAS1 FUT1 SEC24D TFAP2B UGT1A4 PGAM1 FUT9 TNKS PGM2L1 GALNT7 ENO2
UGT2B28 GAPDH ST6GALNAC5 UBE2J1 DGAT2 MUC1 GYS2 UGT1A6 MAN2B2 PGM3 PFKL RPN1 PPP1R2 B3GALT6 PIGM ADAMTS5 INPPL1 ATF4 PHKA1 PTPMT1 UBB PHKB MUC17 PIK3CA CMAS
LALBA WDTC1 ST3GAL6 MGAT5 PRKACG OTOG TKT SEC24C UGT1A10 PFKFB3 SIRT2 PPP1R3D GALNT15 SLC25A12 ART3 COG3 DPY19L2 BAD MUC5B ALG6 MOGAT3 B3GNT5 PCK2 POFUT3 COG6
NHLRC1 PIGZ MAN2A2 EXTL1 MAN2B1 POFUT4 TMEM165 TKFC FBP2 ABO MGAT5B PDK3 GAPDHS LMF1 LARGE2 LMAN1 GDPD2 COG2 MCFD2 TREH NUDT5 CHST13 UGT1A7 BRS3 B3GNT3
PC MUC20 ALG14 TRAK2 FKRP PCK1 SDF2 UGT2B11 EXT1 GALNT1 MAN1A2 B3GAT1 GALE A3GALT2 GNPTG PPP1R3C ALG3 NISCH MUC4 OGDHL ADIPOQ ST6GALNAC3 CHST8 EDEM3 CYB5R3
RFT1 INPP5K PPARGC1A UBC B3GNT8 LRP2 FUT8 POFUT2 APOD IL6ST GXYLT2 HAS3 ST8SIA2 GALNT17 B3GNT6 UGGT2 UGDH OSTC FBP1 GSK3A DPAGT1 MANEA SEC13 CHST14 IRS2
ALG13 MGAT1 PDK1 PIGB B3GALT5 ENO1 SPON1 B3GALT2 UBE2G2 ADAMTS13 POC1B-GALNT4 AKT1 DERL3 PRKCSH IGFBP5 GAL3ST1 SIRT4 MGAT4A PRKAA1 HK2 IL17A TKTL1 NDST1 PDHA2 SLC23A1
PGK1 G6PC2 OGT SEC31A PHKG1 OMA1 VCP NPC1 SLC35H1 B3GNT7 GSK3B COG7 ADPGK TET1 GYG1 SLC23A2 CHST12 AIMP1 GLA GK2 GALNT8 SERP1 CTSA GALNT6 B4GALT7
HAS2 KCNE1 AGL ABHD10 PMM2 NAGPA SEC24B PCDH12 CHST11 DDOST GOT2 NEU1 PGM2 MUC13 ST8SIA4 ALG1 GFPT2 CLASP2 ALG2 MPDU1 UGT2B4 TPI1 GOT1 MAPK14 TET3
IMPA2 RGN PFKP MUC7 IDH2 CANX MUC2 SLC25A13 KHK POGLUT1 ST6GALNAC4 UGT2B15 GALK2 TUSC3 GCK SLC37A4 DCXR UGT2B17 ENO3 AKR1A1 PRKAG2 SORD SLC2A3 ALDOC MOGAT2
UGT1A5 PDHA1 ALDOA PPP2R5D ART4 DPM3 OAS1 SLC25A1 TCF7L2 CRY1 MAN1B1 GYG2 FUT2 UGT1A8 ALG10 HK3 ST6GAL2 ALG10B PTEN SLC25A10 CYB5A NEU3 PFKM PPIP5K2 SLC35A1
GNMT DPY19L1 UGT2B7 PMM1 CTBS LARGE1 UGGT1 INS PFKFB2 EOGT UBA52 DPY19L3 PHKA2 ST6GALNAC6 PARP3 ALG8 SIRT6 A4GNT TNF STT3B HK1 POMK MGAT4C GK5 CPS1
B3GNT9 GNPNAT1 MOGAT1 B4GALT1 NPY1R BPGM GALNT5 IDUA CSGALNACT1 LDHA POMT1 GBGT1 DPM1 NAGA VEGFB GXYLT1 GCNT3 ISYNA1 GAA PPP1R3B ART1 B3GAT3 ST3GAL3 GMPPB NEU4
A4GALT RPN2 GDPGP1 IDNK MUC15 DAD1 PSEN1 EDEM1 DHDDS B4GALNT1 FUT6 GBE1 ADAMTS7 CSGALNACT2 PRKAG3 PARP16 H6PD PPP1CC GPD1 SLC35C1 PKLR GFPT1 PARP10 SLC25A11 B4GALT5
GCNT4 SIRT1 GDPD1 BPNT2 CFP IDH1 TALDO1 KCNJ11 GALNTL5 ALG9 PYGB GSTO1 PPIP5K1 MOGS ALG12 IGF2 CHST15 ST8SIA1 XYLB CHST1 C1GALT1 PRKACA CALR PGD GHRL
POMGNT2 GALK1 NEU2 GALNT14 COQ3 SYVN1 PDIA3 CPT1A GALNT9 MTMR2 UGT3A2 SDS GNE DHDH ST3GAL4 CACNA1A MUC6 ONECUT1 UGP2 THBS1 UGT2B10 TNKS2 FUCA2 UGT2A3 GMPPA
B4GALNT2 B3GALT4 GDE1 CCDC126 MAGT1 GAL3ST4 SAR1B MAN2A1 B3GAT2 ST3GAL1 B3GNT4 FUOM MPI NUS1 TRAK1 IPPK GPI DHTKD1 CHST10 ALDOB PGK2 GK RPS27A DOLK C1GALT1C1
PARP1 B3GLCT SLC35D1 OGDH SEC24A SIRT3 NR1D1 G6PD TET2 GALNT2 USF1 GYS1 MAN2C1 PDX1 GALNT3 CRTC2 FUT4 PDK4 GAL3ST3 B4GALT4 PPP1R3E SLC17A5 ST6GAL1 MIOX PPP1R1A
GCNT2 SRD5A3 PARP2 B4GALT3 ITPKA MLEC UGT1A3 TIPARP PYGL GCNT1 NANP B4GALT2 GDPD5 PKM SLC2A1 PDHB MUCL1 ATF3 GDPD3 POMGNT1 B3GALNT2 ART5 GALNT16 LRP5

Link: http://amigo.geneontology.org/amigo/term/GO:0044723
